Set: positive regulation of cell differentiation (GO:0045597)
Species: Drosophila melanogaster
Database: FlyEnrichr library GO Biological Process GeneRIF Predicted zscore
Set type: genes predicted for the term from their co-expression with genes already linked to it

Genes (52):
trn, 18w, PlexA, bowl, PDZ-GEF, kug, jing, DIP2, Sema2b, N, dlp, fra, Cirl, Src42A, fj, sinu, heph, CtBP, PlexB, AGO1, Psi, pod1, spen, ed, Wnt5,
aPKC, EcR, Inx2, fz, wnd, Cip4, klar, shg, Nrx-IV, Tnks, ci, Fas3, Ptp10D, Eph, disp, psq, Cap-H2, Tollo, emc, ft, sd, ec, DCP2, fs(1)h, ihog,
fz2, tara
